# rRNA modification

Organism: Candidozyma auris
Source: Gene Ontology annotations
Aspect: biological process
Evidence codes: IEA electronic annotation

The covalent alteration of one or more nucleotides within an rRNA molecule to produce an rRNA molecule with a sequence that differs from that coded genetically.

Genes annotated directly (2):
- CJI97_002053: acts upstream of or within, IEA
- CJI97_001416: acts upstream of or within, IEA

Further genes annotated to more specific terms (2):
- B9J08_005488
- B9J08_002943

Identifier: GO:0000154
Parent terms: is a rRNA processing; is a RNA modification
Child terms with annotated genes: rRNA methylation (1); rRNA acetylation (1)
